# SP4 (Sp4 transcription factor)

Organism: Homo sapiens
Source: ChEA3 tissue library, cervix
Content: genes co-expressed with the factor in samples of this tissue

Co-expressed genes (300):
CEP83, SMC5, FSD1L, TUT7, KIF3A, CCDC82, NEMF, DCP2, MTBP, PUM3, CEP135, ATF2, DNAJB14, GALNT4, CHD1, TRIP11, BDP1, PIGF, SCFD1, CEP290, ADAM17, ZNF281, GAS2L3, RAPGEF6, ZFYVE16,
MARCHF7, CNOT2, GPBP1, XIAP, CENPC, RP11-525E9.1, SPAG9, C9orf72, ZNF292, RP11-705C15.2, ZNG1E, SPRED1, RSBN1L, BRCA2, WTAP, CNTRL, CLK4, TASP1, STK38L, RLIG1, MAP3K2, PPP4R1L, OR7E94P, MIER1, SRFBP1,
KLHL28, ATAD2B, NPAT, RPS23P1, PABPC1P11, DICER1, SFR1, PPP1R12A, SETX, OFD1, COG5, GLIPR1, SOCS4, BCLAF1, ATP2B1, USP16, EML5, NAPG, USF3, AC092570.3, DDX18, DOP1A, GOLT1B, CEP76, CCDC186,
DMXL2, ARFGAP3, PCNX4, STXBP3, FBXW7, UTP6, BAZ1A, TBC1D23, TBK1, FRMD4B, ZNF644, MORC3, SUPT3H, GEMIN2, POLK, RP11-106M7.4, DCUN1D1, ZNG1A, ITGB8, ATG12, FOLR2, SS18, USP15, RASA2, ZNF92,
CWF19L2, HELZ, CEBPZ, TOPORS, RP11-488L18.4, HACD4, UTP23, AC159540.14, TRMO, PHACTR3, XRN1, PRXL2C, HIKESHI, NUP35, TRIM13, FAM204A, PHF20L1, ZNF136, SKIL, SDCCAG8, FNIP1, MRPL50, NAA35, UBE2W, CRLF3,
LRP12, ARMC8, ZNF33A, DNAJC5B, NOC3L, LAMTOR3, ECD, SNX13, ANKRD10, TMEM168, GNPDA2, ZNF33B, MCOLN2, LRRC28, ZBTB43, UBE3A, SLC15A4, BAZ2B, AC019181.3, AKAP9, ZFX, SMC6, CWC22, FAM135A, CYB5R4,
ZDHHC13, CHST9, HPS5, JAK2, MYNN, RLF, PEX2, RSRC2, DNAJC24, ZBTB21, CD1B, PYROXD1, ERBIN, ZNF280C, TMEM167A, ZUP1, PRPF40A, BLOC1S2, STK33P1, ING3, LCOR, TNFAIP6, GPR141, DDX52, PRLHR,
STAM2, ERGIC2, ZNF559, THAP1, TGS1, TAF1A, RASGRP4, TMEM65, ST3GAL6, GZMK, ZNF484, FCHO2, FNDC3B, CLOCK, ABHD13, NABP1, ZNG1B, LTN1, CCDC15, EED, TMEM163, TET2, ZNF800, FRYL, RP11-57G10.1,
AP5M1, RD3, SRBD1, FOXN2, MMP7, SMCHD1, EOGT, KRR1, QKI, PPIL4, CLDND1, SYNPO2L, GTF2IP11, RAB3GAP1, CRBN, STX7, RALGAPA1P1, PPIG, ADAM22, RP2, DNAJB9, ANKRD49, EFCAB6, GK5, ZNF624,
ETNK1, AFTPH, PNPLA8, RP11-382D8.5, VPS50, ZNF24, ATP13A3, PPIP5K2, SNX14, CCL20, RP11-114H23.3, ZNF81, RECQL, ARID4B, CEP78, SF3B1, FAM133CP, SCP2, ZNF708, SENP7, R3HCC1L, WASHC4, TEX10, CCNT2, ARHGAP5,
ZNF273, ANKRD28, ZNF675, GMFB, VPS8, CHIT1, IL10, RP11-608O8.2, GTPBP8, MBIP, RPGR, PSMC6, RBM25, NIN, LIN7C, ANKRD12, M1AP, CXCR6, SPTY2D1, C8orf76, ZNF654, ENTHD1, TBC1D30, EVI5, NBN,
DOCK4, ATP8B4, MMP9, NOL8, RARS2, IDNK, LIPG, GNAI3, CNIH4, ANKRD36C, SHPRH, GPR155, DNAAF6, ZNF222, USP37, XRN2, TMEM50B, ESF1, TMX1, IL17A, RBIS, RPL35P2, TESMIN, MED23, TAF1B
